# Pelizaeus-Merzbacher disease

Organism: Drosophila melanogaster
Source: Alliance of Genome Resources disease annotations
Evidence codes: IEA electronic annotation

A hypomyelinating leukodystrophy characterized by impaired myelin formation, nystagmus, spastic quadriplegia, ataxia, and developmental delay that has material basis in mutation in the PLP1 gene on chromosome Xq22.

Associated genes (1):
- M6 (M6): implicated via orthology, IEA based on PLP1 (Hsa), Plp1 (Mmu)

Identifier: DOID:3210
Synonyms: Cockayne Pelizaeus Merzbacher Disease; diffuse familial brain sclerosis; HLD1; hypomyelinating leukodystrophy 1; PMD; sudanophilic leukodystrophy
Parent terms: is a hypomyelinating leukodystrophy; is a X-linked recessive disease
